# Chronic Uveitis

Organism: Rattus norvegicus
Source: Rat Genome Database disease ontology annotations
Evidence codes: ISO sequence orthology

Inflammation of part or all of the uvea, the middle (vascular) tunic of the eye, having a slow progressive course of indefinite duration.

Genes annotated directly (2):
- Il1rn (interleukin 1 receptor antagonist): ISO PMID:10694897
- Fas (Fas cell surface death receptor): severity, ISO PMID:8814751

Identifier: DOID:9006890
Synonyms: chronic inflammation of uveal tract
Parent terms: is a uveitis
